# NAD+ binding

Organism: Macaca mulatta
Source: Gene Ontology annotations
Aspect: molecular function
Evidence codes: IEA electronic annotation; ISS sequence or structural similarity

Binding to the oxidized form, NAD, of nicotinamide adenine dinucleotide, a coenzyme involved in many redox and biosynthetic reactions.

Genes annotated directly (1):
- HPGD (15-hydroxyprostaglandin dehydrogenase): enables, IEA; ISS

Genes annotated directly: enables, IEA (17):
- HADHA (hydroxyacyl-CoA dehydrogenase trifunctional multienzyme complex subunit alpha)
- SIRT2 (sirtuin 2)
- SIRT1 (sirtuin 1)
- GLUD1 (glutamate dehydrogenase 1)
- ALDH1A3 (aldehyde dehydrogenase 1 family member A3)
- ALDH1A1 (aldehyde dehydrogenase 1 family member A1)
- SIRT6 (sirtuin 6)
- PARP14 (poly(ADP-ribose) polymerase family member 14)
- SIRT5 (sirtuin 5)
- UXS1 (UDP-glucuronate decarboxylase 1)
- CRYL1 (crystallin lambda 1)
- PARP15 (poly(ADP-ribose) polymerase family member 15)
- SIRT3 (sirtuin 3)
- HADH (hydroxyacyl-CoA dehydrogenase)
- SIRT7 (sirtuin 7)
- EHHADH (enoyl-CoA hydratase and 3-hydroxyacyl CoA dehydrogenase)
- SIRT4 (sirtuin 4)

Identifier: GO:0070403
Synonyms: NAD (oxidized) binding; oxidized NAD binding; oxidized nicotinamide adenine dinucleotide binding
Parent terms: is a anion binding; is a NAD binding
